fysxxlxxly
Homo sapiens, Harmonizome dataset GeneRIF Biological Term Annotations

Set type: biological term
Association: gene-biological term associations from literature-supported statements describing functions of genes
Measurement: association by literature curation

Genes (7):
- BCL11A (BCL11 transcription factor A)
- NR2E1 (nuclear receptor subfamily 2 group E member 1)
- NR2E3 (nuclear receptor subfamily 2 group E member 3)
- NR2F1 (nuclear receptor subfamily 2 group F member 1)
- NR2F2 (nuclear receptor subfamily 2 group F member 2)
- NR2F6 (nuclear receptor subfamily 2 group F member 6)
- NSD1 (nuclear receptor binding SET domain protein 1)
